GO term: lysophospholipid translocation
Species: Rattus norvegicus
Database: Gene Ontology annotations
Description: The movement of a lysophospholipid molecule from one leaflet of a membrane bilayer to the opposite leaflet.
Identifier: GO:0140329
Parent terms: is a phospholipid translocation; is a lysophospholipid transport
Aspect: biological process
Evidence codes: IBA biological aspect of ancestor; IEA electronic annotation; ISO sequence orthology

Genes annotated directly (1):
- Mfsd2a (MFSD2 lysolipid transporter A, lysophospholipid): involved in, IBA; IEA; ISO
